Organism: Homo sapiens
Source: DisGeNET, all sources
Class: Disease or Syndrome

Score 0.3 or more (4):
- CDAN1 (codanin 1)
- CDIN1 (CDAN1 interacting nuclease 1)
- SEC23B (SEC23 homolog B, COPII component)
- KLF1 (KLF transcription factor 1)

Score below 0.1, mostly text-mined (4):
- GDF15 (growth differentiation factor 15)
- CBX5 (chromobox 5)
- HAMP (hepcidin antimicrobial peptide)
- ERFE (erythroferrone)

Disease: Congenital dyserythropoietic anemia, type I
UMLS: C0271933
